Organism: Caenorhabditis elegans
Source: Gene Ontology annotations
Aspect: molecular function
Evidence codes: IBA biological aspect of ancestor

Genes annotated directly (2):
- C18F10.7 (ANK_REP_REGION domain-containing protein;Ankyrin repeat domain-containing protein): enables, IBA
- ufd-3 (PUL domain-containing protein;Ubiquitin fusion degradation protein 3 homolog): enables, IBA

GO term: ubiquitin-modified protein reader activity
A molecular adaptor recognizes and binds a target protein containing a ubiquitination modification and brings the target protein into contact with another protein to allow those proteins to function in a coordinated way.
Identifier: GO:0140036
Synonyms: ubiquitin-dependent protein binding
Parent terms: is a ubiquitin-like protein reader activity
